Organism: Canis lupus familiaris
Source: Gene Ontology annotations
Aspect: biological process
Evidence codes: IEA electronic annotation

Genes annotated directly: involved in, IEA (5):
- A0A8I3NGQ0
- CRKL (CRK like proto-oncogene, adaptor protein)
- NLGN1 (neuroligin 1)
- NLGN2 (neuroligin 2)
- NTNG2 (netrin G2)

Further genes annotated to more specific terms (7):
C1QL2, C1QL3, CSMD2, NRXN2, NRXN3, SHANK3, ZDHHC12

GO term: postsynaptic specialization assembly
The aggregation, arrangement and bonding together of a set of components to form a postsynaptic specialization, a region that lies adjacent to the cytoplasmic face of the postsynaptic membrane.
Identifier: GO:0098698
Parent terms: is a organelle assembly; is a postsynaptic specialization organization; part of postsynapse assembly
Child terms with annotated genes: postsynaptic density assembly (8)
